Organism: Homo sapiens
Source: RegNetwork

Targets (40):
- AQP1 (aquaporin 1 (Colton blood group))
- ATN1 (atrophin 1)
- ATXN1 (ataxin 1)
- BCAR1 (BCAR1 scaffold protein, Cas family member)
- CATSPER1 (cation channel sperm associated 1)
- CDK6 (cyclin dependent kinase 6)
- EXOC3-AS1 (EXOC3 antisense RNA 1)
- FAM124B (family with sequence similarity 124 member B)
- FHL3 (four and a half LIM domains 3)
- GFI1B (growth factor independent 1B transcriptional repressor)
- HOXA1 (homeobox A1)
- HOXA9 (homeobox A9)
- ILF3 (interleukin enhancer binding factor 3)
- IQCN (IQ motif containing N)
- LPAR2 (lysophosphatidic acid receptor 2)
- NCK2 (NCK adaptor protein 2)
- NEDD9 (neural precursor cell expressed, developmentally down-regulated 9)
- NOD1 (nucleotide binding oligomerization domain containing 1)
- NUP210 (nucleoporin 210)
- ODF1 (outer dense fiber of sperm tails 1)
- PDLIM4 (PDZ and LIM domain 4)
- POM121 (POM121 transmembrane nucleoporin)
- PPP1R16A (protein phosphatase 1 regulatory subunit 16A)
- PRKAA2 (protein kinase AMP-activated catalytic subunit alpha 2)
- PTK2 (protein tyrosine kinase 2)
- PTPN13 (protein tyrosine phosphatase non-receptor type 13)
- PXN (paxillin)
- RERE (arginine-glutamic acid dipeptide repeats)
- RIPK2 (receptor interacting serine/threonine kinase 2)
- SCRIB (scribble planar cell polarity protein)
- SMAD1 (SMAD family member 1)
- SON (SON DNA and RNA binding protein)
- SRC (SRC proto-oncogene, non-receptor tyrosine kinase)
- SVIL (supervillin)
- SYNGAP1 (synaptic Ras GTPase activating protein 1)
- TENT5C (terminal nucleotidyltransferase 5C)
- THRB (thyroid hormone receptor beta)
- TLR2 (toll like receptor 2)
- TPM4 (tropomyosin 4)
- VCL (vinculin)

Regulator: TRIP6 (thyroid hormone receptor interactor 6)
